Relations of Homo sapiens CHGA in curated interaction databases, through Pathway Commons

CHGA interacts with CDC37 (IntAct/BioGRID) [PMID 21900206]; COP1 (BioGRID) [PMID 33961781]; DENR (IntAct/BioGRID) [PMID 28514442, 33961781]; MAPT (IntAct) [PMID 26269332]; NEK2 (IntAct/BioGRID) [PMID 21900206]; NTRK1 (BioGRID) [PMID 25921289]; PFDN1 (IntAct/BioGRID) [PMID 21900206]; PLG (BioGRID/HPRD) [PMID 11342539]; PRKN (BioGRID) [PMID 24244333]; SAPCD2 (IntAct/BioGRID) [PMID 28514442, 33961781]; SCG3 (HPRD) [PMID 12388744]; SGF29 (IntAct/BioGRID) [PMID 28514442]; SYT1 (BioGRID) [PMID 22740627]; UBC (BioGRID) [PMID 23314748]; XPNPEP3 (BioGRID) [PMID 33961781].